microRNA set: GDPD1
Species: Homo sapiens
Database: miEAA, miRTarBase mature

microRNAs (32):
hsa-miR-193b-5p hsa-miR-4307 hsa-miR-6890-5p hsa-miR-4451 hsa-miR-153-5p hsa-miR-4650-3p hsa-miR-19b-2-5p hsa-miR-19b-1-5p hsa-miR-6855-5p hsa-miR-3170 hsa-miR-3658 hsa-miR-1234-3p hsa-miR-8084 hsa-miR-4707-3p hsa-miR-4454 hsa-miR-548c-3p hsa-miR-3529-5p hsa-miR-379-5p hsa-miR-5590-5p hsa-miR-4477a hsa-miR-3613-3p hsa-miR-6832-5p hsa-miR-335-5p hsa-miR-6778-3p hsa-miR-4776-3p
hsa-miR-4666a-5p hsa-miR-7107-5p hsa-miR-19a-5p hsa-miR-2116-3p hsa-miR-4659b-5p hsa-miR-3149 hsa-miR-4659a-5p
